Organism: Candida albicans SC5314
Source: Gene Ontology annotations
Aspect: cellular component
Evidence codes: IBA biological aspect of ancestor; IEA electronic annotation

Genes annotated directly (2):
- CAALFM_C205900WA (SUMO ligase): located in, IEA | is active in, IBA
- CAALFM_C101180CA (uncharacterized protein): is active in, IBA

GO term: synaptonemal complex
A proteinaceous scaffold found between homologous chromosomes during meiosis. It consists of 2 lateral elements and a central element, all running parallel to each other. Transverse filaments connect the lateral elements to the central element.
Identifier: GO:0000795
Parent terms: is a synaptonemal structure
